Drug targets in DrugBank (Homo sapiens), drug, status and target genes

Hydrocortisone cypionate (approved): NR3C1, HSD3B1, HSD11B2, ANXA1
Hydrocortisone phosphate (approved): NR3C1, HSD3B1, HSD11B2, ANXA1
Hydrocortisone probutate (approved): NR3C1, HSD3B1, HSD11B2, ANXA1
Hydrocortisone valerate (approved): NR3C1, HSD3B1, HSD11B2, ANXA1
Mapracorat (status not stated): NR3C1
Meprednisone (approved): NR3C1
Methylprednisolone (approved): NR3C1, ANXA1
ORG-34517 (status not stated): NR3C1
Paramethasone (experimental): NR3C1, SERPINA6
Prednisolone (approved): NR3C1
Prednisolone acetate (approved): NR3C1
Prednisolone phosphate (approved): NR3C1, ANXA1
Prednisone (approved): NR3C1
Relacorilant (status not stated): NR3C1
Rimexolone (approved): NR3C1, ESRRA
Tixocortol (approved, withdrawn): NR3C1, HDAC2
Triamcinolone (approved): NR3C1
Vamorolone (approved): NR3C1, NR3C2
Desoxycorticosterone acetate (approved): NR3C2
Desoxycorticosterone pivalate (experimental): NR3C2
Eplerenone (approved): NR3C2
Felodipine (approved): NR3C2, TNNC1, TNNC2, CALM1, CACNB2, CACNA2D1, CACNA1D, CACNA1S, CACNA2D2, PDE1B, PDE1A, CACNA1H, CACNA1C
Finerenone (approved): NR3C2
LY-2623091 (status not stated): NR3C2
PF-03882845 (status not stated): NR3C2
Stanolone (illicit): NR3C2, HSD17B1, ESR1, AR
Stanolone acetate (experimental): NR3C2, HSD17B1, ESR1, AR
Testosterone (approved): NR3C2, ESR1, AR
Testosterone cypionate (approved): NR3C2, ESR1, AR
Testosterone enanthate (approved): NR3C2, ESR1, AR
(2R)-3-{[{[(2S)-2,3-DIHYDROXYPROPYL]OXY}(HYDROXY)PHOSPHORYL]OXY}-2-[(9E)-HEXADEC-9-ENOYLOXY]PROPYL (9E)-OCTADEC-9-ENOATE (experimental): NR5A1
Phosphatidyl ethanol (experimental): NR5A1
Salirasib (status not stated): NRAS, MTOR
Efzofitimod (status not stated): NRP2
1-Ethyl-Pyrrolidine-2,5-Dione (experimental): NSF, ERO1B
Adenosine 5'-methylenediphosphate (experimental): NT5E
DPCPX (status not stated): NT5E, ADORA3, ADORA2A, ADORA2B, ADORA1
Quemliclustat (status not stated): NT5E
Cyclic 3',5'-thymidine monophosphate (experimental): NT5M
Dpb-T (experimental): NT5M
